Organism: Homo sapiens
Source: GenCC gene-disease validity submissions

Genes (1):
- KRT17 (keratin 17): strong (autosomal dominant, Genomics England PanelApp); strong (autosomal dominant, Labcorp Genetics (formerly Invitae)) PMID:9767294 PMID:10571744; strong (autosomal dominant, PanelApp Australia) PMID:31823354

Disease: pachyonychia congenita 2
Identifier: MONDO:0008174
